Organism: Drosophila melanogaster
Source: Gene Ontology annotations
Aspect: biological process
Evidence codes: IBA biological aspect of ancestor; IEA electronic annotation

Genes annotated directly (1):
- mt:CoII (mitochondrial Cytochrome c oxidase subunit II): involved in, IBA

Genes annotated directly: involved in, IEA (6):
- mt:ND4 (mitochondrial NADH-ubiquinone oxidoreductase chain 4)
- mt:ND4L (mitochondrial NADH-ubiquinone oxidoreductase chain 4L)
- mt:ND5 (mitochondrial NADH-ubiquinone oxidoreductase chain 5)
- ND-75 (NADH dehydrogenase (ubiquinone) 75 kDa subunit)
- ND-B14.5A (NADH dehydrogenase (ubiquinone) B14.5 A subunit)
- ND-B14.5AL (NADH dehydrogenase (ubiquinone) B14.5 A subunit-like)

Further genes annotated to more specific terms (91):
- COX6CL (Cytochrome c oxidase subunit 6C-like)
- ND-ACP (NADH dehydrogenase (ubiquinone) acyl carrier protein)
- UQCR-C1 (Ubiquinol-cytochrome c reductase core protein 1)
- Cyt-c-p (Cytochrome c proximal)
- COX7AL2 (Cytochrome c oxidase subunit 7A-like 2)
- ND-15 (NADH dehydrogenase (ubiquinone) 15 kDa subunit)
- ND-B14.5B (NADH dehydrogenase (ubiquinone) B14.5 B subunit)
- ND-B15 (NADH dehydrogenase (ubiquinone) B15 subunit)
- mt:ND1 (mitochondrial NADH-ubiquinone oxidoreductase chain 1)
- COX6AL (Cytochrome c oxidase subunit 6A-like)
- ND-30 (NADH dehydrogenase (ubiquinone) 30 kDa subunit)
- SdhD (Succinate dehydrogenase, subunit D)
- Cyt-c1 (Cytochrome c1)
- COX7A (Cytochrome c oxidase subunit 7A)
- COX7CL (Cytochrome c oxidase subunit 7C-like)
- UQCR-11 (Ubiquinol-cytochrome c reductase 11 kDa subunit)
- ND-B22 (NADH dehydrogenase (ubiquinone) B22 subunit)
- ND-B18 (NADH dehydrogenase (ubiquinone) B18 subunit)
- ND-B12 (NADH dehydrogenase (ubiquinone) B12 subunit)
- UQCR-11L (Ubiquinol-cytochrome c reductase 11 kDa subunit-like)
- ND-39 (NADH dehydrogenase (ubiquinone) 39 kDa subunit)
- COX7B (Cytochrome c oxidase subunit 7B)
- mt:CoI (mitochondrial Cytochrome c oxidase subunit I)
- ND-AGGG (NADH dehydrogenase (ubiquinone) AGGG subunit)
- mt:ND6 (mitochondrial NADH-ubiquinone oxidoreductase chain 6)
- COX6B (Cytochrome c oxidase subunit 6B)
- COX4 (Cytochrome c oxidase subunit 4)
- ND-20L (NADH dehydrogenase (ubiquinone) 20 kDa subunit-like)
- mt:Cyt-b (mitochondrial Cytochrome b)
- ND-42 (NADH dehydrogenase (ubiquinone) 42 kDa subunit)
- SdhC (Succinate dehydrogenase, subunit C)
- ND-23 (NADH dehydrogenase (ubiquinone) 23 kDa subunit)
- RFeSP (Rieske iron-sulfur protein)
- NP15.6 (NP15.6)
- UQCR-14L (Ubiquinol-cytochrome c reductase 14 kDa subunit-like)
- ND-51L1 (NADH dehydrogenase (ubiquinone) 51 kDa subunit-like 1)
- ND-51 (NADH dehydrogenase (ubiquinone) 51 kDa subunit)
- SdhCL (Succinate dehydrogenase, subunit C-like)
- SdhA (Succinate dehydrogenase, subunit A (flavoprotein))
- ND-PDSW (NADH dehydrogenase (ubiquinone) PDSW subunit)
- NdufA3 (NADH:ubiquinone oxidoreductase subunit A3)
- mt:ND3 (mitochondrial NADH-ubiquinone oxidoreductase chain 3)
- ND-MNLL (NADH dehydrogenase (ubiquinone) MNLL subunit)
- COX7C (Cytochrome c oxidase subunit 7C)
- Cyt-c1L (Cytochrome c1-like)
- ox (oxen)
- UQCR-Q (Ubiquinol-cytochrome c reductase ubiquinone-binding protein)
- SdhBL (Succinate dehydrogenase, subunit B (iron-sulfur)-like)
- ND-B17.2 (NADH dehydrogenase (ubiquinone) B17.2 subunit)
- COX8 (Cytochrome c oxidase subunit 8)
- SdhB (Succinate dehydrogenase, subunit B (iron-sulfur))
- CG14757 (uncharacterized protein)
- ND-24L (NADH dehydrogenase (ubiquinone) 24 kDa subunit-like)
- COX5BL (Cytochrome c oxidase subunit 5B-like)
- ND-MWFE (NADH dehydrogenase (ubiquinone) MWFE subunit)
- cype (cyclope)
- ND-B8 (NADH dehydrogenase (ubiquinone) B8 subunit)
- ND-49L (NADH dehydrogenase (ubiquinone) 49 kDa subunit-like)
- COX4L (Cytochrome c oxidase subunit 4-like)
- SdhAL (Succinate dehydrogenase, subunit A (flavoprotein)-like)
- ND-51L2 (NADH dehydrogenase (ubiquinone) 51 kDa subunit-like 2)
- CG40472 (uncharacterized protein)
- ND-SGDH (NADH dehydrogenase (ubiquinone) SGDH subunit)
- ND-B17 (NADH dehydrogenase (ubiquinone) B17 subunit)
- UQCR-14 (Ubiquinol-cytochrome c reductase 14 kDa subunit)
- DJ-1alpha (DJ-1alpha)
- COX6AL2 (Cytochrome c oxidase subunit 6A-like 2)
- ND-B14.7 (NADH dehydrogenase (ubiquinone) B14.7 subunit)
- ND-49 (NADH dehydrogenase (ubiquinone) 49 kDa subunit)
- UQCR-6.4L (Ubiquinol-cytochrome c reductase 6.4 kDa subunit-like)
- ND-24 (NADH dehydrogenase (ubiquinone) 24 kDa subunit)
- ND-18 (NADH dehydrogenase (ubiquinone) 18 kDa subunit)
- ND-B14 (NADH dehydrogenase (ubiquinone) B14 subunit)
- UQCR-6.4 (Ubiquinol-cytochrome c reductase 6.4 kDa subunit)
- Cyt-c-d (Cytochrome c distal)
- UQCR-C2 (Ubiquinol-cytochrome c reductase core protein 2)
- NdufV3 (NADH:ubiquinone oxidoreductase subunit V3)
- ND-MLRQ (NADH dehydrogenase (ubiquinone) MLRQ subunit)
- ND-19 (NADH dehydrogenase (ubiquinone) 19 kDa subunit)
- CG12895 (uncharacterized protein)
- mt:CoIII (mitochondrial Cytochrome c oxidase subunit III)
- ND-13B (NADH dehydrogenase (ubiquinone) 13 kDa B subunit)
- levy (levy)
- ND-ASHI (NADH dehydrogenase (ubiquinone) ASHI subunit)
- COX5A (Cytochrome c oxidase subunit 5A)
- ND-13A (NADH dehydrogenase (ubiquinone) 13 kDa A subunit)
- COX5B (Cytochrome c oxidase subunit 5B)
- COX7AL (Cytochrome c oxidase subunit 7A-like)
- ND-20 (NADH dehydrogenase (ubiquinone) 20 kDa subunit)
- mt:ND2 (mitochondrial NADH-ubiquinone oxidoreductase chain 2)
- ND-B16.6 (NADH dehydrogenase (ubiquinone) B16.6 subunit)

GO term: ATP synthesis coupled electron transport
The transfer of electrons through a series of electron donors and acceptors, generating energy that is ultimately used for synthesis of ATP.
Identifier: GO:0042773
Parent terms: is a respiratory electron transport chain; part of oxidative phosphorylation
Child terms with annotated genes: mitochondrial ATP synthesis coupled electron transport (98)
